Relations of Homo sapiens NOP56 in MSigDB transcription factor motif sets, through Pathway Commons

NOP56 has its expression controlled by MAX; MEIS1; MYC; MYCN.